# absent Rosenthal canal

Organism: Mus musculus
Source: Mouse Genome Informatics, Mammalian Phenotype annotations of single-gene genotypes

absence of the winding tube of the bony labyrinth that makes two and a half turns about the modiolus of the cochlea

Genes whose perturbation gives this phenotype (1):
- Tgfb2 (transforming growth factor, beta 2): Tgfb2<tm1Doe>/Tgfb2<tm1Doe> PMID:9217007

Identifier: MP:0004307
Synonyms: absent canalis spiralis cochleae
Parent terms: is a abnormal Rosenthal canal morphology
